# abnormal spinal cord morphology

Organism: Mus musculus (genes given as human orthologs)
Source: Harmonizome dataset MPO Gene-Phenotype Associations
Set type: phenotype
Association: gene-phenotype associations from phenotyping studies of knockout mice
Measurement: association by various assays depending on phenotype

any structural anomaly of the cylindrical tissue of the vertebral canal that extends from the medulla oblongata to the conus medullaris (Mammalian Phenotype Ontology, MP_0000955)

Genes (218):
ABCD1 ACAN AFG3L2 ALCAM ALS2 AMBRA1 APAF1 AR ASCL1 ATCAY ATP8A2 ATRN BAX BCL2 BHLHE22 CACNA1S CACNA2D2 CACNB4 CACNG2 CANX CDK5 CHAT CHN1 CHRNA1 CHRNG
CITED2 CLCF1 CLCN2 CLIP3 CLN8 CLP1 CNTF CNTFR CNTN2 CP CREBBP CRLF1 CRPPA CTF1 CTSF CUX2 CXCR2 DBX1 DCC DCTN1 DISP1 DLL1 DOCK3 DRAXIN DYNC1H1
DYNC2H1 ECEL1 EEF1A2 EFNB3 EGR2 EGR3 ENPP1 EPG5 EPHA4 ERBB2 ERBB3 ERBB4 ETV4 EVX1 FBXO45 FGF2 FGFRL1 FIG4 FKBP8 FOXC1 FRZB FUZ FZD3 GALC GAN
GBX1 GBX2 GDF11 GDF15 GDF7 GDNF GDPD5 GFRA1 GIGYF2 GLI2 GLRB GPHN GRIA1 GRIA2 HEXB HHAT HOXB13 HOXB8 HOXC10 HSPD1 HTRA2 IFT122 IFT172 IFT57 IGF1
IGF1R IGHMBP2 INTU ISL1 ISL2 ISLR2 KCNJ10 KCNN2 KIDINS220 KIF14 KIF1B KIF3A KIF3B KIF5A KIF5C KIF7 KISS1R KLC1 L1CAM LAMA2 LATS2 LBX1 LEPR LHX1 LIF
LIFR LMNB1 LMX1B LRP4 LRP8 LTN1 MANBA MAOA MARCHF7 MBD4 MET MMP24 MNX1 MUSK MYCBP2 MYH10 NAPA NEFH NEFM NEUROG2 NFIA NGFR NKX2-2 NKX2-8 NKX6-1
NMNAT2 NOG NOS1 NOVA1 NPR2 NRG1 NRP2 NTF3 NTN1 NTRK2 OLIG2 PAK4 PAX3 PAX6 PCSK5 PDE4B PEX7 PHOX2A PHOX2B PIKFYVE PIP5K1C PITPNA PLA2G6 PSAP PSEN1
PTF1A PTK7 RAB23 REEP1 RET RFX4 RND3 ROBO1 ROBO2 RUNX3 SCYL1 SEMA3E SHC1 SHH SLC12A6 SLC18A3 SLC5A7 SMAD5 SMN1 SMO SORT1 SOX10 SOX2 SUZ12 TBCE
TBXT TENM4 TK2 TLX3 TOP2B TOR1A TTPA UCHL1 UNC5A UNC5C USP14 VCP VEGFA VPS54 VSX2 WNT3A ZIC2 ZNF24

Link: http://www.informatics.jax.org/searches/Phat.cgi?id=MP:0000955
